# medial (fastigial) cerebellar nucleus

Organism: Mus musculus (genes given as human orthologs)
Source: Harmonizome dataset Allen Brain Atlas Adult Mouse Brain Tissue Gene Expression Profiles
Set type: tissue
Association: gene-tissue associations by differential expression of gene across tissues
Measurement: gene expression by in situ hybridization

High expression (811):
EIF4E2, S100A9, PTPN20, PCDHGB2, NUP214, IL7R, LCP2, PTPRA, OR7A17, VWCE, PLEKHS1, DYDC1, VGLL1, COMMD2, RABEP1, GTPBP8, THBS1, SHKBP1, SLC30A5, LRRC26, LRRC3C, ZNF326, SLF1, SGMS2, ETFB,
UACA, CLCA4, MON1A, CEP68, DIP2A, NDUFA3, SPATA4, CCR7, UGT2A2, TSSK2, MRPL34, SMC1A, PILRB, ARHGEF39, CCDC38, BPHL, CRYBG2, SLC16A2, LVRN, NEXN, DHRS13, F5, TIMM44, FUT9, SYCP2,
BPNT1, LMX1A, CLIC3, AGTR2, SUCNR1, IRGQ, ZNF142, OLFM4, RNF112, WWOX, CRYAB, FOXF1, SS18L2, EMB, PRDX5, LARGE2, NDUFB2, CD9, ITGAX, RDH5, MSS51, ESRRG, TYSND1, TMEM184C, PRAP1,
TATDN3, AKTIP, RCOR2, DDX52, FBXO7, CC2D1B, SLC16A1, ITPKB, NDFIP1, PLAT, NTAQ1, FASTKD2, CHCHD7, AHCYL2, HCN4, PJVK, CEP85, FGFR2, S100A1, KCNA3, CHLSN, POF1B, IGF2R, SIX2, PLTP,
EPPK1, S100A4, CA12, PROP1, ZSCAN10, CDV3, DNM1, EFS, ESRRB, CCL11, HADHB, ST8SIA1, DAB2, PTPRCAP, UBE2R2, MAVS, FNDC5, SLC39A13, HAS1, ALDH2, POFUT2, PRDM16, ZCCHC2, NOTCH1, EPHA2,
GPR65, ENPP2, YTHDF3, N4BP3, SLC4A5, KIF2B, MIGA1, PHEX, DOCK9, UQCR10, MARK1, FAM167A, DBX1, SMCO2, ODR4, ZFP36L2, MXRA8, CD63, SLC16A9, SYNGR2, DRC7, COG6, ASB7, NUAK2, SLC31A1,
CDR2L, NDE1, FGF18, KCNIP4, LRRC71, CKMT2, YIF1A, GORASP2, TRIM72, DIPK1C, SELENOP, DACH1, SMAD7, PC, ZMYND10, EPN3, ACAA2, SPATA32, LRP8, HIRA, QRSL1, OPA3, SH3BGRL2, ITGB4, TSPAN12,
UGT8, GLI2, OR1L8, CA2, USP35, VEGFD, LIPT2, FBXO24, CPXCR1, OPTN, SLC29A4, IKBIP, TERF2, C1orf198, LOC100132146, DRC2, ERVFRD-1, MICB, METTL3, TMEM237, LY6G6C, TCF15, STRA6, MRPS6, MIX23,
MAP7, TBC1D12, PDE12, ZNF707, BTBD2, DDX49, SRP68, GSN, SLC4A2, GAS6, C5orf15, TMEM253, PLEKHG2, SP1, C1QTNF5, ZNF787, FMR1, STEAP2, BRI3, OSM, ING3, ACE, BRME1, TTC39B, MAPK1IP1L,
PCSK6, PDIA4, CUL4B, BATF2, NDRG1, CCDC174, ECH1, TIMM8A, DBI, LAMTOR3, FLT1, PTRHD1, LHFPL3, EXOC3L1, PCYOX1L, SFXN4, MGAT5, RRP15, NEUROG2, PFKFB3, TSPAN31, BOLA3, LRFN4, PTGDS, PDZD7,
SLC19A1, OGDHL, COL13A1, ABO, MAPKBP1, CD81, FAM216A, PIN4, OR3A3, PLEKHH1, PTPN9, SLC5A3, SORBS3, KCNN3, TMEM202, CD82, KLHL38, PDZD11, PRXL2A, EOGT, TTC21A, NSRP1, CORO2B, PAX7, CAT,
CCT8, KMT5A, RBP1, COX6A1, SLC24A5, SEPTIN9, TUFM, ODF1, TALDO1, CABP7, PKLR, EFCC1, BLZF1, TBX3, COG7, WARS1, IL6ST, EPM2A, MESP2, KNDC1, SLC2A1, KIFC3, ADGB, RNF34, CYP2U1,
MAX, F13A1, FNBP1, TRMT13, GANC, FAM81B, EN2, RUSC1, RLIM, CHTF18, TMEM102, AGTRAP, YOD1, PBX1, MPC2, ALS2, GLRX3, SPATC1, TMEM252, TFIP11, TMEM225, GLB1L3, IBTK, PARD6A, LGALS3BP,
DRG2, ZNF394, PPP2R5B, GOLIM4, THAP12, TAF1C, INCA1, ECRG4, C16orf78, MSANTD3, CRELD2, HAS3, HCFC1R1, CHPF, TBKBP1, ADGRA3, ACADSB, RELA, LPXN, ELOVL7, DAP, AK4, LPCAT2, TBC1D19, SLC26A11,
MMP2, PIDD1, ABCG1, TMEM72, PLCL1, GID4, OSGIN2, CBLN1, ACYP2, GGH, SLC27A1, BICDL1, AUH, TMEM69, KL, FABP12, DIAPH1, RAB21, CCDC34, SALL4, PIERCE1, MRPS10, SPG21, TMEM151B, CGNL1,
DMGDH, TTC1, TSNAXIP1, LATS1, FZD4, CYTH3, CDR2, NAP1L4, CNTFR, RAB5A, NUDT12, MRM1, CIMAP2, ACBD5, DIPK1B, STK24, PM20D1, UBL3, GIT2, SLC37A4, ACAD11, STK39, SEC31B, PLA2G4D, HDHD3,
STARD9, CNOT2, ARHGAP5, EPHX1, G2E3, APH1B, SH3BGRL, ELOVL5, PLIN3, SPAG6, CA14, MKRN2OS, EPHB2, SPAG9, SLC39A12, PUS7L, FAM107B, PLA2G7, RHOQ, HSPG2, PPP3CC, KMT2A, PLA2R1, FAABTP, SMG8,
DHX37, CDCP1, KRT73, MTCL1, LMNTD2, ATXN7, FAM229B, GRM4, THRSP, CEP295NL, FBXL15, RARRES2, FAM117A, DACT1, RPAIN, CBLN3, MTCH2, RPS6KA1, PLEKHM2, KIF22, UBN2, ADIPOR1, SLC20A2, INPP4B, MOBP,
APPL2, TMEM94, PPP6R2, PTPN13, ARL2BP, TTLL5, DIO1, TTC33, KAZALD1, EFCAB14, PTRH1, LRRC20, IL16, OGG1, ATOX1, TBC1D9, CDH3, SOSTDC1, CCDC169-SOHLH2, SIL1, IGFBP2, CHN2, RPRD1B, HIGD1B, RRM2,
CDK17, PCGF2, POM121L2, PCGF5, PSORS1C2, PCP2, EPAS1, ZIK1, ZNF526, INSC, SERPINF1, ETV1, MED4, SERF2, KCNJ1, FMC1, ABLIM1, KYAT3, CLTRN, TMEM106A, HPD, ZNF174, PRKG2, DNAJC1, PVALB,
DVL3, BICD2, BNIP5, DOK1, AIP, CLDN11, FOLR1, GSKIP, MYO7A, RNH1, PTCHD4, ARL3, KRT16, PDPN, CALU, ZUP1, SAXO5, KCNJ10, PLEKHO1, CD164, LAMP1, FURIN, PCOLCE, SNX4, THEM5,
GDF10, TOR3A, FKBP2, TTR, COL8A2, LRAT, TECRL, ATG3, FZD7, RNF19B, COL8A1, PIK3C2G, KCNT1, NAXE, LHX9, UBE2L3, SMARCD2, PATL1, MTO1, PLEKHG3, SNRNP200, NFATC2, FOXR1, ADSS1, MLLT6,
CASQ2, TCF12, CERK, PHF8, TAMM41, METTL15, LIN28A, BTG1, ACOT2, ST3GAL2, ERI2, TOMM22, ARL6IP6, ZBTB42, MPP3, UBE2U, PORCN, TMEM216, SCN8A, MOCOS, TMED10, PANX2, UFSP2, DCUN1D1, RO60,
ATXN7L2, MPC1, PACSIN2, DNAJC3, ZNF775, MSX1, PDE5A, INTS6, LARP4, MAP3K4, KLK6, CYP7A1, TIMP4, KCNC1, DPF3, RNF19A, WASF3, MMP24, SLC25A13, APOO, STK17B, LTAP1, CCDC42, DIDO1, NEUROD1,
SNRK, OR4K1, S100A16, PHC2, ARK2N, ITGB2, FER, MAPKAPK2, SOX10, SERPINA9, PITPNM1, RAD9A, HLX, MTUS1, SLC1A6, ZBTB40, LRRFIP1, TM2D2, KCNG4, CHD7, ZNF780B, DIPK2A, PPTC7, TNS1, COL9A3,
ZNF780A, IGSF6, ACSL4, SCRN2, FCGBP, TIE1, HMBOX1, TXLNG, FOXP4, TMEM61, ODF2, CPT1A, FLNA, CAB39L, NEDD1, SPTB, NDUFA1, LIPI, OCEL1, WSCD1, SHMT2, KHNYN, CABP4, WWTR1, ENPP6,
SDCBP, APEX2, BDP1, PBXIP1, CDH22, DYTN, TMTC2, STRIP2, PSMB9, ACOX2, TMEM256, LYRM4, MARCHF11, PDHX, RIGI, C8orf82, GNG13, CBLL1, TMBIM1, RBPJ, SHLD1, RASSF4, NRL, RIIAD1, CFAP107,
RMDN3, AMBRA1, ALG10, LIN52, INSR, SUN1, FAM163A, VWA8, PPM1N, GLTP, CLDN2, CTSC, TRIM3, ERC1, SPRY4, PIK3CB, PRICKLE3, TIMM21, FHAD1, FGF20, DELE1, ATP1A4, H4C16, ZNF219, CNN3,
PMP22, SMG1, KIF13A, BLM, DNER, RIMS1, FASTKD3, NDUFB5, MYO1D, GJB1, CDC42EP4, GAPT, MMEL1, ZNF687, SNX17, TMEM106B, CA5A, FANCM, CDK12, SELENOO, HSPA2, ARHGEF19, C1orf115, SLC6A19, FOSL1,
XKR6, GRSF1, MSRB3, YBX2, PID1, ACAD8, CTBS, GLUL, FTMT, NREP, CDKL1, SLC5A6, ANXA5, NUDT7, GDPD1, MECR, FITM2, CD69, ARFIP1, LEPR, TCF23, MYRF, MOB1B, MFRP, TBC1D1,
CEP192, SUZ12, HES2, LDAH, DNM3, GPR3, PPP6R1, PHGDH, PGM5, GRIK2, LOC101928220, CKB, GLP2R, OSBPL7, SPRY3, INPP5E, CHERP, KCTD18, MPHOSPH8, CHST2, TSPAN15, KRT76, CARD6, CDH15, TGFBR3,
TMEM208, PEX13, PCGF3, MAPK4, PHOX2A, RUSF1, RFC2, MYH14, SYNE1, ZNF592, BSG, KDM6B, TCEAL7, PRLR, POGK, CXCR6, CHM, PABPC1L, SIAE, TPT1, PTPRB, LHX1, CFLAR, PELP1, SEC14L4,
CIAPIN1, BCAR1, COXFA4L2, ASTN2, LETM1, TSEN54, CYREN, GRIN2C, NFE2L1, SOX21, LYPD4

Low expression (765):
LSM6, GTF3C5, FERMT1, MTERF4, DHCR7, SENP3, ASXL3, PQBP1, COL22A1, MUC15, NUDT16, CD300LB, VSIR, UTP15, SENP7, POU2F2, NPY1R, CCN3, RORB, GNG2, ZNF334, EPCAM, ARHGAP19, TMEM248, ADAM29,
CRNKL1, S100A10, F2RL2, GABRB1, CD163, KIAA1328, KCNB1, RPS19, ARHGAP4, IL34, SLTM, ITGA11, NME3, DTYMK, LRIT2, LGALS12, PEX12, ARFIP2, PARVG, FRAT1, SMPD3, SLX9, SLC8A1, PRG2, C1D,
FBXL6, CDC14B, TGFB1I1, P2RY12, DLX6, TMEM175, ATP1B4, HTR1A, ATP11B, KLHL5, SNX11, CD38, BNC1, DPF1, FLI1, PCDHA9, BPIFB3, ARF3, ZFP64, CAV3, SMC5, POLR2C, CCDC59, LLGL2, CD3E,
STK32C, BNIP2, SART1, ARHGEF16, SMTN, RASGRP2, PSMB8, GABRA4, ARPP21, RBM19, SEC63, PPP2CA, CYP1A1, GRPR, TWF2, MYOCD, RHBDD2, AIMP2, ADD1, TNFRSF19, FHL5, PPEF2, KLK9, SLCO2B1, LRRC25,
RAB9A, TRPC4, PRDM9, BCL11B, IFITM3, SCN3B, SAP18, FHIT, LEF1, CWC15, MRNIP, PPM1M, B4GALT3, LHFPL2, EDDM3B, ASIC3, ARF6, BDNF, RPS27L, HOXB4, FMO1, AURKA, KLK12, TSPAN10, PCDHA11,
CA3, CCDC15, CASP4, TMEM9, ADGRL3, SH3GL3, PRKAR2B, GBP7, ZFP42, TRPM6, PNMT, ACOT12, FCER2, LOXL2, SGIP1, SSH3, PDLIM7, ASCL2, PROC, ANKS4B, SHISA9, CYB561D1, GPR85, KCNT2, PSME1,
PCDHA10, OR8H1, CDH23, ARPC1B, USP21, UCMA, HNMT, UHRF1, SERPINA1, GPR17, ARX, ULK3, TRIB3, SLC15A2, LMO1, USP11, OR13A1, GSTO2, YIPF4, YY1, PIERCE2, PLK4, NUP58, SAA2-SAA4, LYPD1,
TRPS1, PACS1, ZNF43, APOA5, CERCAM, FBLIM1, FAM241B, CRH, LCN2, ITPA, KCNA5, GABRB3, CHMP1A, PTH2R, MBL2, CCN5, LRRC42, PCDHA4, TOMM6, CD86, LANCL2, NATD1, DUSP26, PLSCR1, ASIC4,
PIK3R5, KCTD4, LRRIQ4, GPR82, CRTAC1, HNRNPD, RBL1, SMPD4, ATG4A, PAOX, TAS2R10, PDE4B, CRYL1, TFPT, TSPYL1, PDE1A, NHERF4, FANCL, NUCB2, GPANK1, ENTPD1, RPL5, LIX1, KMT5C, P3H3,
CYB5B, DCAF17, PTGER2, PCGF6, SINHCAF, LRATD1, PEX5, MIMS2, FBXO10, CNOT10, CWC25, CASD1, CCL28, HOXA4, CALHM5, ANKRD13C, ADAMTS19, IRGC, WDR91, PTPRT, LRFN3, AHRR, SHMT1, SDS, MKLN1,
SYT17, IFT70A, PPP1R16A, XPO1, CNGA1, CTDSPL2, LMBRD1, ALDOB, KDM8, CEP63, HS6ST3, ZFYVE1, CUTC, CIB2, IL20RB, GRIN2B, LTF, ASIC2, LCMT1, ANGPT2, LRTM1, RNPC3, RP9, SFXN2, SMC4,
GRHL1, SMURF1, PRPF38A, RPS21, CAPZA3, HAO2, LHX2, ZMAT5, KDM4B, CRACDL, ZMYND15, AGBL3, ARHGAP27, VIP, C1orf35, RALBP1, KISS1, CARD11, VASH1, RFC3, CHRM1, IL18BP, EIPR1, EVC, PGLS,
PSMD3, RER1, SERPINB13, PGM2, STMN1, LINGO1, N4BP2L1, NPHS2, PCDH18, CSF3R, HTR2A, ARHGEF25, FBP2, EPM2AIP1, CHRNA2, AP5M1, CAMK1D, FBXO45, CIAO3, TRA2B, MIXL1, PPP1R3F, AK2, FGR, KLHL10,
RIPPLY3, HBS1L, DGKB, ACOT8, PARD6B, CYP21A2, EEF1B2, KCNJ2, NOL3, ABHD12B, AHSG, GPN2, NECTIN3, MATCAP2, ASPDH, SSR3, SERPINB12, CSMD1, GPS2, EXOSC2, REEP3, BEND7, NECAB1, MARVELD1, PHF23,
EXOSC7, BCL2L2, CNN2, NADSYN1, CCDC83, ERP29, PAK3, HNF4A, ARSI, OPN1SW, PLPP2, ENOX1, MFNG, RTCB, DCAF7, TRPC6, TMEM245, DCXR, CSTF3, PLD4, CST11, HSF2, EIF4ENIF1, NECAB2, PRF1,
MBD3L1, CNTNAP2, ADAMTS20, RNF185, MARCHF6, CCL24, CD300C, SLC13A5, PCDHA12, CMTR1, C18ORF21, OBI1, NHLRC3, KRAS, CD5, MFAP2, CCSER1, TGFB1, C9orf43, GHRHR, PRND, ARHGDIA, MYCL, DSC2, BARD1,
ATG10, DPY30, IKZF1, GDF5, TXNDC11, NOP56, SSTR1, MMP16, RXFP3, HSD3B7, B3GALNT1, LMAN1L, TRHR, STRA8, SUGP2, RPUSD1, DCTN6, RSU1, POLR1G, HACD2, PLEKHA2, RUNX3, ACO1, ARR3, CPLANE1,
RPL11, AIPL1, RNASE13, UBE2H, CPNE5, SBF2, XRCC4, MICAL1, ZDHHC4, ZC3H14, SMYD5, XPO7, HMGB4, LRR1, TERF1, PTX3, ERC2, GLOD4, NMT2, RGS18, TMPRSS7, PARP9, AKIRIN1, NKAPD1, TRAM1L1,
NPY, LRRC45, KEL, DDX39B, MARVELD2, CNGA4, CBLC, LRFN5, CHMP4C, GABBR2, MARCKSL1, VSNL1, METTL8, BAMBI, PCDHA3, BTC, QPCTL, SNRPD2, SETD1A, OGFOD1, ZNF524, USP37, ELF1, ZNF786, CREB5,
ARID3B, C9orf40, CCL5, MGAT1, MID1IP1, SZRD1, RNASEL, HRAS, ARAF, TUBG2, SND1, FNBP4, ZNF250, GOLPH3L, MOGAT2, ARNT, POMK, TRIM21, NLRX1, VPS26A, CHST1, GBA2, KANK3, SIX3, CINP,
PLAC1, FUCA2, IL10RB, ABCB7, MYO1G, SPDEF, SLC35F2, F10, CAAP1, CCDC28A, TUT1, EPN2, CDC25C, TMEM131L, POMGNT2, CDH13, PECR, PROZ, AMOTL1, PLA2G15, LENEP, WDR1, CARM1, GALNT5, PTBP1,
RPAP2, POLR3H, NVL, VMA22, GRIP2, FAM3C, HSPA1L, RAB17, RSPH4A, TM7SF3, CRTC3, SLCO1A2, BCDIN3D, KRT7, GABRR2, TMC1, NECAP2, DUT, ILKAP, BMP4, NFYB, BCL7C, POT1, CYRIA, ANKRD17,
DCBLD1, PAM, AGER, CDC42EP2, CRX, GNB2, MGAT5B, OIP5, TBCE, LINS1, L1CAM, NOC2L, METAP2, BATF3, TMEM9B, ZNF639, ASTN1, ARMC8, AP1S1, MED7, ALG6, MYPN, TLCD4, TTC14, PTPN5,
GDF15, PELI3, CCIN, ABHD17C, PPP1R14C, PRRG3, CRYBB1, TXNRD2, ABHD5, TP53INP1, WDR74, GPRASP3, VAX1, DCTPP1, NEDD8, TSPAN13, ACP7, TLX1, WDR47, TUB, HMBS, MPO, FGF2, AP2A2, C19orf44,
SMNDC1, SNRNP70, HGFAC, ADCK5, MBOAT7, MMADHC, GALNS, WDR5, NELFE, APBB3, ZDBF2, ZNF354A, GPRIN1, ZNF593, PPP1R35, SSBP4, MAP1S, BRINP3, RBMX2, CPNE6, TNNT1, PER2, ZNF280D, POLR2K, PFKL,
SERGEF, ECT2, VTI1B, MEMO1, CFB, VPS16, CMAS, UBE2T, S100PBP, BNIP3, THRA, SP4, PCDHGA12, FOXA1, CUL2, IL18, TANC2, ACTL6B, DDIAS, SLC17A8, PNLIPRP2, RNPS1, COMT, BRMS1L, IST1,
TIPIN, CYLD, PGAP1, C14orf180, TRIM63, FAM163B, STUM, FGD2, LYPD6, YJU2, CERS5, PTPRN, PSMA8, GCK, SLC35A1, FKBP10, ENAM, WASHC1, ZXDC, SYNPR, STC1, TOMM70, RXRG, ACTN4, GRM7,
IFIT1B, IL18R1, F8, GPR26, KANSL1, IFNAR1, EIF3M, PDE3B, ST14, PICK1, MND1, UNC45A, WT1, SBNO1, ZNF608, PSMB5, MEIS3, ZNF773, NCOA5, ACCS, BLCAP, RCC1, UGDH, WDR11, PRNP,
AADAT, DRC4, MCM7, CELSR3, SEC61A2, PYGM, LMAN2L, ARPC1A, GPD2, TRAPPC5, FIS1, TEKT3, DUOXA1, LRWD1, PFDN2, DRD2, CDC14A, MMP12, DOCK2, CPNE7, SMU1, HAND1, NEU1, RNF111, CSNK1E,
NGEF, TAF9, SEC61B, GPER1, SLC26A8, CARTPT, SLC24A1, AQP8, C19orf47, CNTN4, ZNF623, PPAN, EEF1G, MYL4, HSD17B6, PTPRH, CADM1, MYBPH, ELP2, GIN1, TP53I11, ESYT2, COX15, ALDH18A1, ARL4A,
PHKA2, SNAPC1, ABI2, HOMER2, MANSC1, ATOH8, SLMAP, SETD2, BTN1A1, RASAL1, DHX30, RAB3B, IFRD2, NFRKB, ATG2B
